Organism: Homo sapiens
Source: Harmonizome dataset GeneSigDB Published Gene Signatures
Set type: PubMedID
Association: gene-PubMedID associations by PubMedID of publication reporting gene signature
Measurement: association by data aggregation

Genes (240):
SLC39A6, ATP6V0D1, BORA, GDI1, ATP6V1A, DNAJC6, CHGB, SSRP1, PRPS2, FIRRM, MIS18A, BDH1, ZBTB43, PTP4A1, C1orf21, PPP2R5B, EPC1, KCNQ2, UBE2C, TMEM123, KIF5C, PYCR2, IFT74, WDR13, SKA1,
WSB2, NFIB, NTHL1, RNF14, REEP1, SNX9, TRAFD1, NOL4L, EBP, TRAPPC12, NDRG4, ARHGEF7, MRPL42, PPIL1, LOC81691, ATP8B2, XKR5, CENPA, CCNB1, EPB41L1, NUP37, LSM2, KLC1, ATP6V0B, ZDHHC17,
KDM6B, EVI5L, NCAPH, SNRPF, SSBP3, SH3KBP1, WDR47, EFR3B, STX1B, MED9, R3HDM4, NSG1, UCHL5, TRIP13, PLEKHA1, MAP3K12, SNRNP40, NSMCE2, RAB6A, MTMR4, GPR162, TNIK, SELENOH, RNASEH2B, RDM1,
MLLT11, CENPM, SPAG5, DNAJB5, ZNF287, MARCKSL1, NETO2, RAD51B, UBE2QL1, PRR11, CEP83, CKS2, DTYMK, PAK1, TCOF1, PLCD1, FLJ22184, SNRPD1, KIF22, L3MBTL2, MAPT, SUV39H1, CHTF18, NRL, TACC3,
TTK, NDE1, DCPS, PLK4, BASP1, SYT11, NFASC, PKIA, PMS1, KDM5B, KIF2C, TRIO, MICALL1, GMNN, CAMK2D, SGO1, WDR77, RIPOR1, FADS2, CLCN4, HMMR, STXBP1, MINDY2, PPM1E, SHANK3,
SLC35A4, TCF4, RIOK3, SEMA4G, HMGB2, TTC3, SNRPB, L1CAM, MND1, AFAP1, CDC25C, FANCI, RFC2, CINP, APC, NELFE, CPEB4, KNSTRN, MAPK10, CKS1B, SYN1, ATP6V0C, CENPP, STMN3, RTN1,
CNTNAP4, PACSIN1, CELF2, IPO13, FAT2, LRWD1, TK1, GTF3C2, ERH, NCAPG, CARNMT1, PAK5, HIRIP3, GINS1, PRPF31, RAD54L, MMP24, SCRN1, KCNK2, BIRC5, MAP1LC3B, PPP3CB, SHMT1, ATP9A, LRR1,
PA2G4, AMDHD2, BROX, TMUB2, BOLA2, DNER, CACNB4, STMN4, FANCL, NEK2, GIMAP8, ZNF551, SKP2, CMC2, DLG2, CENPW, GPRIN3, AP3S1, CDC20, MADD, DPYSL3, GRINA, ARL6IP1, DDX17, DYNC1LI2,
SPR, OIP5, PPFIA3, CDK5R1, KIF11, SYT1, HSPA14, RAD54B, GABBR1, TRPC4AP, DSN1, GDPD5, SRGAP3, APC2, DUSP8, UBE2B, CDCA4, POC1B, NUP85, FKBP1B, DLGAP5, SV2A, DCX, INCENP, FKBP2,
GEMIN6, SAE1, POLA1, PIMREG, AURKB, DIXDC1, PMF1, RORA, VAMP2, TDP1, H2AC25, PCTP, MIS12, SPC24, PLXNA3

Gene set: 19185848-TableS4
Study: PMID:19185848
Link: http://genesigdb.org/genesigdb/signaturedetail.jsp?signatureId=19185848-TableS4
